Disease: renal-hepatic-pancreatic dysplasia
Species: Homo sapiens
Database: GenCC gene-disease validity submissions
Identifier: MONDO:0017417

Genes (2):
- NEK8 (NIMA related kinase 8): supportive (autosomal recessive, Orphanet) PMID:23418306
- NPHP3 (nephrocystin 3): supportive (autosomal recessive, Orphanet) PMID:18371931 PMID:20007846
